Organism: Gallus gallus
Source: miRDB v6.0
Method: targets predicted by MirTarget, scored from 50 to 100; a score above 80 is most likely real

Predicted targets, score 80 to 90 (225):
AAMP ADAM22 ADCY1 AGMO AP1B1 API5 APLF APPL1 ARHGAP6 ARNTL2 ASXL2 ATAD1 AUH BCR BEND6 BTAF1 C10orf71 CAB39 CACNB2 CBFA2T3 CCBE1 CCDC186 CCNK CDC14B CDC42EP4
CDC73 CDH11 CDH8 CDS1 CEP44 CFAP206 CGTL CHRNA5 CLSTN2 CNOT2 CNTFR COLGALT2 CREG2 CRIPT CRISPLD1 CYP7A1 CYSLTR2 DAGLA DCTN4 DENND4A DGKB DLL1 DNAJA4 DNAL4 DUSP12
DYNC1I2 DYNC1LI1 EEF2K EFR3A EGFR ELF1 ELK4 EMP2 ETV6 EVI5 FAM129B FAM174B FAM234B FAR1 FBXL17 FGD4 FREM2 FST GABRG1 GALNT2 GATAD2A GLS2 GNAQ GPN1 GRB14
GREM2 GRIA2 GRPEL2 HIPK3 HIVEP3 HNMT HOOK3 HP1BP3 HSPA9 ICA1 IGSF6 IKZF2 IL15RA ILDR1 INFG ING3 IPPK IRX2 ISM2 JAKMIP2 KAT2B KCNH5 KCNS2 KCTD6 KDM4C
KIF21A KLF6 KLHL35 LATS2 LEO1 LEUTX LIN7A LMO7 LMOD3 LOC101749664 LOC416530 LOC419584 LOC419888 LONP2 LRRC2 LTN1 MAGI1 MARCHF7 MARVELD2 MCF2L2 MCFD2 MED4 METTL11B MGAT4A MYH10
MYL10 NADK NBEA NEK7 NMRK2 NOD1 NOVA1 NR2F1 NRIP1 NUMB OSGIN1 PANK4 PARP11 PBRM1 PCDH8 PDCD5 PDE4DIP PDLIM5 PEX5L PHYHIPL PIGG PIN1 PITPNB PJA2 PODN
PRELP PRKAR2A PTMS PTPRK PTPRZ1 PUM1 RBBP8 RBBP8NL RIPOR1 RIT2 RMDN3 RPN2 RPP40 RTCA RXRA RYK SALL4 SAMD8 SBNO2 SCCPDH SCG5 SDCCAG8 SDR42E1 SEC14L1 SEMA4D
SEPTIN9 SH3D19 SIRT6 SLC25A22 SLC2A9 SLC38A4 SLC5A1 SMAD6 SMAD7B SNRK SPRED1 SSH1 ST8SIA3L SVIL SYP TAOK1 TEAD1 TESK2 TGFBI TIAM2 TMEM167A TMEM200B TMEM204 TMEM9B TNPO1
TP53INP2 TRPC4 TRPM3 UBAC1 USP6NL USP9 UTP14A VCAM1 VEZF1 VPS13A WASL WDR7 WDSUB1 WFS1 YAF2 YIPF4 YME1L1 ZDHHC4 ZER1 ZFPM2 ZMYND11 ZNF362 ZNF518A ZNF654 ZRSR2

Predicted targets, score 90 to 100 (679):
APLP2, SLC6A6, STAG3, BCL6, EIF4G1, YTHDF1, ZNF800, SAMD12, TM9SF3, KLHL7, GAD2, TMEM164, HOXD11, USP45, SYT4, WBP2, LARP4, SRD5A1, WWP1, BARHL1, HOMER1, LRATD1, MALRD1, CAPN9, NPAS3,
STXBP6, LRRFIP1, CREB5, TAFA1, MANEA, SAMD4A, SMC2, BCL9L, QKI, OSBPL8, TMCC2, FNDC1, ZC3H12C, SGCB, CREB3L2, PAPPA, FRS2, PRPF4B, PLEKHA6, RNPEPL1, RHOF, FRMD6, HLF, SLC10A7, PITX2,
SLAIN2, NCAM2, ZNF385D, ZBTB2, RASSF9, CEP162, RAP1A, UBR3, CDH18, AACS, PAIP1, CEP128, SLC25A37, DLG3, ZEB1, FAM46D, EPHA5, PSD2, KIAA1671, CLVS1, LZTS3, INSYN1, HOXA9, SYNE2, OSBPL3,
RTN4, PCDH10, SLC35G1, RASSF8, LMLN, METRN, ATXN1L, ANKRD27, NOTCH1, CHSY1, SYNE3, JADE3, BDNF, TMEM108, MTMR3, SFRP2, PACSIN1, TCF3, EVX2, LARP6, TOB1, EDIL3, SEMA5B, SMYD3, SLC7A14,
CADM2, ATN1, MASP1, BRSK1, KDM6A, PURG, MTMR7, INO80D, PUS7L, PLPP3, BIN1, ATRX, FOXP1, CABIN1, NRXN3, SCN3A, DLG5, BLTP1, RBM20, TMEM169, CNP3, ZNF469, GPD1L, PPP2R5C, F2RL1,
LRIG1, MMGT1, SCN2B, CLUH, PHF6, KLF13, FAM53B, MIDEAS, STRIP1, HCFC2, RC3H1, MTM1, GPR50, GRIK4, CAPN6, CRBN, TTBK2, PDE10A, SLC35F5, FNDC3B, DENND4C, FIGN, SHOC2, SLC24A2, LHX9,
PRKAR2B, UNK, GRID2, KIT, PROX1, NDRG4, PEX13, SLITRK1, SSH2, HPCAL1, PAPD5, LOC107055396, TSNARE1, AQP5, KCTD8, MYO16, ZNF236, NTRK3, KIF3B, LRP11, RUNX1, BLOC1S6, FYN, SNTG1, ZBTB10,
GOPC, KCNQ5, CABLES2, ESYT2, GOLGA3, WDR20, DRP2, PRRX1, LRRTM1, ASIC1, KSR2, PALM2AKAP2, ZNF148, LARP1, ENSA, PCNX1, LIN7C, EPS8L2, MLLT3, KBTBD11, ARVCF, OSBP2, C14orf180, REL, C3H1ORF115,
ARRDC1, TMEM178B, XKR6, HECTD3, SRGAP2, CLOCK, FBXL14, SALL3, PCSK5, TRMT61B, ADHFE1, CNTN5, THRB, KCNJ6, NTM, KLHL4, TMEM150B, FAM107B, PPP1R3D, CLIP4, SLC44A1, PRKX, VSNL1, CLCN1, AMPH,
HIVEP1, MGAT4B, SFMBT1, FEZF2, HOXA11, RIMKLB, RXFP2, BNC2, RERE, APBA1, MSRB3, NR2C2, MUC13, FAM13C, GFOD1, TBC1D4, IGDCC3, ARHGAP44, LMO3, AMN1, CD81, SYT11, FGFR3, ELFN1, IL13RA1,
SGMS1, CAPN5, DUSP7, FAM107A, ARHGEF9, ONECUT2, ANAPC10, CH25H, CSTB, KCNQ1, MEF2A, NAF1, NPW, ROCK2, MBNL2, DCP2, CSMD3, CNOT6L, EML5, WDR33, KBTBD3, GSK3A, CCDC173, BNC1, SLC8A1,
FHIP2A, NCSTN, GALK1, ADGRG6, SYTL3, COMMD10, FOXN3, GPCPD1, MSI2, KAT6A, C1QL3, C16orf52, PLEKHA1, COPS7A, GABRA2, FGFR2, CELF6, ADCY3, MAP1LC3A, NCBP3, IRX5, TMEM245, HCN1, GSKIP, SPRY1,
KLF7, PRR16, TMPRSS6, KIAA1958, ANP32A, SLC4A5, IDE, ITPKC, PRDM15, RABGGTB, FRY, RNF44, TECRL2, GAD1, LOC420419, NEURL1B, FSTL3, CCDC88A, MYO9A, ZDHHC8, CRTC1, KLF3, NEUROD1, AJAP1, PFKFB3,
PRMT1, KLHL15, ABHD2, GABRB3, CTNND2, SLC6A1, MGLL, GJC2, RER1, SPPL3, DUSP19, MAFK, PEAK1, TNRC18, RARB, USP12-like, RPS6KA2, LOC101751545, CRCBL, KALRN, METTL4, POU3F3, MFSD14A, GRID1, KPNB1,
TNC, CRY2, FAM126B, MAPKAPK2, DUSP8, FOXF1, TGFBR2, ARHGAP42, FGF7, TTYH3, ARHGAP21, PIAS1, OSBPL6, KATNBL1, NKD1, PCGF2, NTRK2, FAN1, ATXN1, CBX3, HDAC1, SCN2A, PLEKHA5, SLC6A17, LRP6,
TENM1, ASB2, RPS6KB1, KIF13A, CACNA1B, DIRC2, ARPC5L, TMEM161B, PTPN3, PAIP2B, ASIC2, KANSL3, EYA4, SYNGR1, GPATCH8, TMEM201, ARK2N, GULP1, C7orf57, FADD, TFB1M, XPOT, KPNA1, GNG12, CLIC4,
CCDC160, PPP3R1, C1QTNF6, CFLAR, AFF4, SORCS3, UHRF1, BMPR1B, CALHM2, TMEM47, NFAT5, EVA1A, GRHL1, SEC23A, ALDH5A1, CTIF, CEP104, FGFRL1, RABL3, FNBP1, STARD4, DGKD, RAB11FIP4, ZNF536, PPTC7,
ZBTB20, SIK3, SKIL, BHLHE40, MARCHF2, GLCCI1, ARHGEF11, UNC119, ST8SIA2, SCUBE1, TAF4B, ROBO2, CLIP2, SGCD, RAB11FIP3, IGSF9B, SUSD6, ZNF618, EPB41L1, POU2F1, KLHL20, KCNK10, ADAM11, IFT52, CTNND1,
EML4, TFAP2A, SNX24, FANCF, ARL8A, EP300, INPP5A, CDKL5, USP3, UVRAG, HNRNPKL, SAMSN1, SSBP2, STAG2, MLLT1, NUFIP2, UBTD2, EZR, NPTN, EPB41, NR4A3, UHRF1BP1L, TCF20, GZF1, NAA15,
KIF3C, COL4A1, CCSER1, PDE3A, ZBTB18, KLF10, ID2, UBE2H, TFAP2B, GRIA4, BTBD19, MSL3, DNM1, ACKR3, PRKCD, RBM47, FAM105A, KCTD1, SH3BGR, EMP1, DRAM2, BNIP3L, WDR44, KANK3, CDPF1,
HOXD8, TRPM6, PRKG1, CALN1, CYP26B1, NFIB, GPR63, PLEKHD1, SBNO1, AKT3, AMH, WNT5B, PCGF3, CUX1, CAMK2N1, ADM, HOPX, STARD13, RIPPLY2, SPTB, PLXNA2, ZNF532, ELAVL4, GRIN2A, RRBP1,
TENT5A, IRF2BP2, RC3H2, FLI1, ERN1, KLF15, OGN, CTTNBP2NL, TMCC1, CLIC6, MAN1A1, CNKSR2, ITGB4, SNCA, CDYL, WASHC2C, CREB1, MAOB, PDGFB, TJP1, NTAN1, TASP1, DIAPH3, WWC3, ANGPT1,
PAPLN, ATL2, RPH3A, CD36, IGSF3, DIRAS2, RERG, PATL1, RHAG, CPSF6, DPT, KRAS, ZFYVE1, MBTD1, MAP4K5, GRAMD1B, MAML3, PLCD1, TNFSF13B, RMND5A, UPP1, KIFC2, EGLN3, ERICH1, PLXDC2,
CDK14, GID8, LEMD3, PTPRB, IQSEC1, HSD17B3, PLEKHM3, TCF7L2, CAMK1D, PHTF2, SLC1A6, SPAG9, LSM12, DACH1, TAF5, RPIA, TPPP, HDAC4, SFXN5, DLG1, NET1, CYTH3, MTMR10, THAP1, CLINT1,
BMPR2, CBX8, ZSWIM6, LYPD6, NUP133, HGF, FGL2, TEC, DMAP1, JMJD1C, ADAMTS5, MRTO4, LOC422643, ADAMTS7, ATRN, FBLN2, SS18L1, TBP, DAPK1, MNT, MFSD9, CARF, SLC13A4, ATP2B4, AGAP1,
SLC4A10, UNC5D, TRABD, FRMPD4, SLITRK6, FAM81A, TXLNA, IL1B, TMOD2, CD69L, ADAM23, PRDM11, GMEB1, SRM, VMO1, SPRY3, ZFHX3, ARFGEF3, ZBTB34, ZNF384, PDS5B, DPH6, ZNF608, PRRX2, KCNMB2,
EPS8, TMEM68, HUS1, KANSL1L, TAF8, TNK2, CSRNP1, LRRTM2, SOX5, EDN2, STK39, PLCH2, BRWD3, NAMPTP1, TMEM106B, PCDH9, SUSD4, LARGE1, TAAR1, PCBP3, CASKIN1, ETV1, GPATCH3, ZBTB43, GPRC5B,
SV2B, CLMN, DUOXA2, AQP3

Transcript models since retired from RefSeq, score 80 or more (888):
NM_001031236, XM_003640755, XM_003641244, XM_003641883, XM_003642612, XM_003642995, XM_004934455, XM_004934456, XM_004934531, XM_004934707, XM_004934760, XM_004934761, XM_004935074, XM_004935137, XM_004935191, XM_004935194, XM_004935284, XM_004935286, XM_004935734, XM_004935737, XM_004935738, XM_004936108, XM_004936109, XM_004936123, XM_004936518,
XM_004936599, XM_004937046, XM_004937195, XM_004937583, XM_004937687, XM_004937688, XM_004937722, XM_004937723, XM_004937725, XM_004937731, XM_004937860, XM_004937861, XM_004937900, XM_004937965, XM_004938794, XM_004938814, XM_004938815, XM_004939667, XM_004940500, XM_004940501, XM_004940502, XM_004940505, XM_004940506, XM_004940510, XM_004940785,
XM_004941208, XM_004941554, XM_004941941, XM_004942471, XM_004942472, XM_004942473, XM_004942474, XM_004942475, XM_004942477, XM_004942478, XM_004942479, XM_004942480, XM_004942481, XM_004942482, XM_004942486, XM_004942633, XM_004942659, XM_004942813, XM_004942982, XM_004943320, XM_004943321, XM_004943322, XM_004943442, XM_004943460, XM_004944286,
XM_004944723, XM_004945607, XM_004945829, XM_004945962, XM_004946265, XM_004946780, XM_004947093, XM_004947466, XM_004947729, XM_004948063, XM_004948609, XM_004948610, XM_004949080, XM_004949235, XM_004949251, XM_004949410, XM_004949600, XM_004949695, XM_015273064, XM_015273066, XM_015273506, XM_015273517, XM_015273531, XM_015273860, XM_015273863,
XM_015273871, XM_015274146, XM_015274382, XM_015274385, XM_015274392, XM_015274396, XM_015274401, XM_015274407, XM_015274411, XM_015274425, XM_015274431, XM_015274436, XM_015274440, XM_015274443, XM_015274672, XM_015275159, XM_015275161, XM_015275164, XM_015275168, XM_015275169, XM_015275255, XM_015275300, XM_015275530, XM_015275538, XM_015275673,
XM_015275735, XM_015275736, XM_015275797, XM_015275798, XM_015275800, XM_015275834, XM_015275846, XM_015275955, XM_015275962, XM_015275963, XM_015275967, XM_015275975, XM_015275979, XM_015276006, XM_015276024, XM_015276104, XM_015276108, XM_015276109, XM_015276127, XM_015276152, XM_015276182, XM_015276183, XM_015276224, XM_015276304, XM_015276310,
XM_015276382, XM_015276384, XM_015276539, XM_015276619, XM_015276643, XM_015276666, XM_015276690, XM_015277054, XM_015277097, XM_015277246, XM_015277387, XM_015277399, XM_015277403, XM_015277407, XM_015277519, XM_015277523, XM_015277524, XM_015277530, XM_015277715, XM_015277749, XM_015277751, XM_015277753, XM_015277822, XM_015277823, XM_015277824,
XM_015277834, XM_015277838, XM_015277928, XM_015277974, XM_015278191, XM_015278243, XM_015278292, XM_015278293, XM_015278314, XM_015278415, XM_015278417, XM_015278418, XM_015278419, XM_015278420, XM_015278496, XM_015278509, XM_015278518, XM_015278520, XM_015278649, XM_015278701, XM_015278708, XM_015278735, XM_015278736, XM_015278738, XM_015278739,
XM_015278740, XM_015278742, XM_015278826, XM_015278874, XM_015278922, XM_015278953, XM_015278973, XM_015278976, XM_015278977, XM_015278979, XM_015278981, XM_015279063, XM_015279324, XM_015279325, XM_015279340, XM_015279341, XM_015279342, XM_015279343, XM_015279344, XM_015279345, XM_015279350, XM_015279361, XM_015279386, XM_015279387, XM_015279396,
XM_015279477, XM_015279485, XM_015279525, XM_015279646, XM_015279699, XM_015279732, XM_015279875, XM_015279888, XM_015279889, XM_015279914, XM_015280077, XM_015280079, XM_015280081, XM_015280082, XM_015280086, XM_015280152, XM_015280154, XM_015280157, XM_015280165, XM_015280166, XM_015280167, XM_015280168, XM_015280169, XM_015280175, XM_015280177,
XM_015280178, XM_015280179, XM_015280180, XM_015280182, XM_015280196, XM_015280203, XM_015280251, XM_015280252, XM_015280325, XM_015280436, XM_015280438, XM_015280483, XM_015280485, XM_015280488, XM_015280557, XM_015280558, XM_015280559, XM_015280560, XM_015280562, XM_015280698, XM_015280708, XM_015280774, XM_015280783, XM_015280793, XM_015280879,
XM_015281098, XM_015281101, XM_015281102, XM_015281305, XM_015281308, XM_015281313, XM_015281323, XM_015281325, XM_015281326, XM_015281400, XM_015281412, XM_015281413, XM_015281416, XM_015281417, XM_015281443, XM_015281493, XM_015281499, XM_015281831, XM_015281832, XM_015281833, XM_015281836, XM_015281838, XM_015281876, XM_015281877, XM_015281879,
XM_015281898, XM_015281900, XM_015281965, XM_015282219, XM_015282263, XM_015282382, XM_015282383, XM_015282415, XM_015282469, XM_015282470, XM_015282485, XM_015282814, XM_015282815, XM_015282905, XM_015282943, XM_015282946, XM_015283054, XM_015283123, XM_015283165, XM_015283288, XM_015283352, XM_015283438, XM_015283439, XM_015283441, XM_015283442,
XM_015283443, XM_015283444, XM_015283445, XM_015283446, XM_015283447, XM_015283448, XM_015283449, XM_015283450, XM_015283456, XM_015283457, XM_015283492, XM_015283569, XM_015283570, XM_015283571, XM_015283621, XM_015283863, XM_015283921, XM_015283954, XM_015283984, XM_015283993, XM_015284016, XM_015284022, XM_015284023, XM_015284024, XM_015284025,
XM_015284027, XM_015284028, XM_015284029, XM_015284030, XM_015284031, XM_015284032, XM_015284033, XM_015284034, XM_015284035, XM_015284037, XM_015284038, XM_015284039, XM_015284040, XM_015284041, XM_015284042, XM_015284043, XM_015284047, XM_015284051, XM_015284053, XM_015284075, XM_015284076, XM_015284077, XM_015284080, XM_015284453, XM_015284454,
XM_015284456, XM_015284495, XM_015284496, XM_015284497, XM_015284498, XM_015284499, XM_015284500, XM_015284501, XM_015284502, XM_015284505, XM_015284551, XM_015284568, XM_015284574, XM_015284580, XM_015284687, XM_015284688, XM_015284689, XM_015284690, XM_015284706, XM_015284730, XM_015284736, XM_015284737, XM_015284937, XM_015284938, XM_015284939,
XM_015284940, XM_015284941, XM_015284942, XM_015284949, XM_015285084, XM_015285099, XM_015285103, XM_015285152, XM_015285153, XM_015285154, XM_015285157, XM_015285158, XM_015285159, XM_015285396, XM_015285423, XM_015285434, XM_015285438, XM_015285439, XM_015285483, XM_015285552, XM_015285687, XM_015285912, XM_015285916, XM_015285918, XM_015286149,
XM_015286151, XM_015286154, XM_015286157, XM_015286169, XM_015286351, XM_015286355, XM_015286360, XM_015286457, XM_015286525, XM_015286601, XM_015286602, XM_015286603, XM_015286604, XM_015286605, XM_015286606, XM_015286609, XM_015286680, XM_015286762, XM_015286763, XM_015286764, XM_015286765, XM_015286766, XM_015286767, XM_015286769, XM_015286943,
XM_015287191, XM_015287192, XM_015287193, XM_015287341, XM_015287355, XM_015287408, XM_015287409, XM_015287410, XM_015287411, XM_015287413, XM_015287415, XM_015287416, XM_015287417, XM_015287418, XM_015287421, XM_015287423, XM_015287424, XM_015287426, XM_015287427, XM_015287428, XM_015287429, XM_015287430, XM_015287440, XM_015287441, XM_015287456,
XM_015287475, XM_015287482, XM_015287496, XM_015287588, XM_015287594, XM_015287740, XM_015287741, XM_015287742, XM_015287743, XM_015287760, XM_015287771, XM_015287902, XM_015287945, XM_015287955, XM_015287956, XM_015287963, XM_015288024, XM_015288026, XM_015288100, XM_015288386, XM_015288389, XM_015288390, XM_015288391, XM_015288542, XM_015288544,
XM_015288545, XM_015288548, XM_015288554, XM_015288555, XM_015288556, XM_015288580, XM_015288652, XM_015288654, XM_015288661, XM_015288662, XM_015288673, XM_015288724, XM_015288730, XM_015288734, XM_015288794, XM_015288799, XM_015288805, XM_015288813, XM_015288827, XM_015288956, XM_015289009, XM_015289010, XM_015289087, XM_015289088, XM_015289089,
XM_015289090, XM_015289091, XM_015289096, XM_015289276, XM_015289280, XM_015289282, XM_015289283, XM_015289284, XM_015289285, XM_015289286, XM_015289287, XM_015289288, XM_015289289, XM_015289291, XM_015289372, XM_015289373, XM_015289410, XM_015289425, XM_015289427, XM_015289428, XM_015289465, XM_015289467, XM_015289468, XM_015289621, XM_015289630,
XM_015289631, XM_015289633, XM_015289634, XM_015289635, XM_015289636, XM_015289726, XM_015289727, XM_015289728, XM_015289803, XM_015289804, XM_015289805, XM_015289809, XM_015289811, XM_015289812, XM_015289813, XM_015289814, XM_015289818, XM_015289870, XM_015289871, XM_015289938, XM_015289967, XM_015289970, XM_015289971, XM_015289973, XM_015290156,
XM_015290176, XM_015290204, XM_015290218, XM_015290225, XM_015290375, XM_015290427, XM_015290428, XM_015290433, XM_015290532, XM_015290534, XM_015290535, XM_015290536, XM_015290537, XM_015290538, XM_015290539, XM_015290540, XM_015290541, XM_015290721, XM_015290722, XM_015290725, XM_015290726, XM_015290832, XM_015290911, XM_015290948, XM_015290950,
XM_015290952, XM_015291208, XM_015291290, XM_015291460, XM_015291531, XM_015291533, XM_015291537, XM_015291538, XM_015291610, XM_015291611, XM_015291612, XM_015291613, XM_015291661, XM_015291850, XM_015291870, XM_015291876, XM_015291883, XM_015291886, XM_015291892, XM_015291896, XM_015291903, XM_015291912, XM_015291924, XM_015291932, XM_015291936,
XM_015291953, XM_015291960, XM_015291966, XM_015291967, XM_015291980, XM_015291982, XM_015291986, XM_015291988, XM_015292023, XM_015292067, XM_015292124, XM_015292248, XM_015292307, XM_015292324, XM_015292338, XM_015292409, XM_015292414, XM_015292433, XM_015292438, XM_015292484, XM_015292485, XM_015292486, XM_015292487, XM_015292489, XM_015292490,
XM_015292523, XM_015292524, XM_015292547, XM_015292584, XM_015292585, XM_015292586, XM_015292588, XM_015292700, XM_015292761, XM_015292784, XM_015293052, XM_015293053, XM_015293054, XM_015293090, XM_015293097, XM_015293116, XM_015293118, XM_015293121, XM_015293158, XM_015293204, XM_015293232, XM_015293255, XM_015293256, XM_015293257, XM_015293258,
XM_015293332, XM_015293361, XM_015293455, XM_015293464, XM_015293465, XM_015293618, XM_015293830, XM_015293831, XM_015293832, XM_015293881, XM_015293903, XM_015293904, XM_015293906, XM_015293918, XM_015293930, XM_015294033, XM_015294037, XM_015294062, XM_015294063, XM_015294299, XM_015294455, XM_015294457, XM_015294706, XM_015294793, XM_015294795,
XM_015294798, XM_015294839, XM_015294840, XM_015294841, XM_015294842, XM_015295126, XM_015295127, XM_015295250, XM_015295326, XM_015295327, XM_015295328, XM_015295338, XM_015295360, XM_015295361, XM_015295365, XM_015295366, XM_015295367, XM_015295540, XM_015295541, XM_015295542, XM_015295543, XM_015295544, XM_015295547, XM_015295548, XM_015295615,
XM_015295616, XM_015295617, XM_015295618, XM_015295632, XM_015295634, XM_015295638, XM_015295639, XM_015295658, XM_015295738, XM_015295787, XM_015295788, XM_015295836, XM_015295837, XM_015295865, XM_015295958, XM_015296014, XM_015296103, XM_015296167, XM_015296168, XM_015296170, XM_015296171, XM_015296172, XM_015296173, XM_015296176, XM_015296177,
XM_015296178, XM_015296180, XM_015296182, XM_015296183, XM_015296185, XM_015296226, XM_015296227, XM_015296236, XM_015296239, XM_015296350, XM_015296351, XM_015296358, XM_015296374, XM_015296375, XM_015296384, XM_015296385, XM_015296386, XM_015296394, XM_015296439, XM_015296510, XM_015296683, XM_015296684, XM_015296685, XM_015296773, XM_015297005,
XM_015297006, XM_015297009, XM_015297010, XM_015297071, XM_015297072, XM_015297142, XM_015297152, XM_015297153, XM_015297154, XM_015297242, XM_015297246, XM_015297247, XM_015297451, XM_015297461, XM_015297558, XM_015297573, XM_015297608, XM_015297609, XM_015297610, XM_015297611, XM_015297612, XM_015297613, XM_015297614, XM_015297615, XM_015297616,
XM_015297618, XM_015297619, XM_015297620, XM_015297624, XM_015297625, XM_015297626, XM_015297627, XM_015297629, XM_015297630, XM_015297632, XM_015297633, XM_015297634, XM_015297726, XM_015297727, XM_015297749, XM_015297817, XM_015298229, XM_015298231, XM_015298378, XM_015298445, XM_015298446, XM_015298447, XM_015298448, XM_015298449, XM_015298451,
XM_015298452, XM_015298453, XM_015298454, XM_015298455, XM_015298456, XM_015298528, XM_015298532, XM_015298535, XM_015298548, XM_015298556, XM_015298560, XM_015298564, XM_015298573, XM_015298594, XM_015298603, XM_015298609, XM_015298613, XM_015298618, XM_015298628, XM_015298735, XM_015298743, XM_015299064, XM_015299089, XM_015299090, XM_015299234,
XM_015299299, XM_015299509, XM_015299993, XM_015299996, XM_015300003, XM_015300017, XM_015300022, XM_015300041, XM_015300328, XM_015300424, XM_015301418, XM_015301457, XM_015302343, XM_413805, XM_414167, XM_415304, XM_415450, XM_415936, XM_416117, XM_416410, XM_416715, XM_417347, XM_417506, XM_418324, XM_419735,
XM_419848, XM_420039, XM_421181, XM_421488, XM_421507, XM_421655, XM_421946, XM_423016, XM_423183, XM_423746, XM_425161, XM_425704, XM_425806

microRNA: gga-miR-190a-3p
